Organism: Rattus norvegicus
Source: Alliance of Genome Resources disease annotations
Evidence codes: IEA electronic annotation

Associated genes (1):
- Zbtb24 (zinc finger and BTB domain containing 24): implicated via orthology, IEA based on ZBTB24 (Hsa)

Disease: immunodeficiency-centromeric instability-facial anomalies syndrome 2
An immunodeficiency-centromeric instability-facial anomalies syndrome characterized by autosomal recessive inheritance, facial dysmorphism, immunoglobulin deficiency resulting in recurrent infections, and mental retardation that has material basis in homozygous or compound heterozygous mutation in the ZBTB24 gene on chromosome 6q21.
Identifier: DOID:0090009
Synonyms: ICF2; ICF syndrome 2; IMMUNODEFICIENCY-CENTROMERIC INSTABILITY-FACIAL ANOMALIES SYNDROME TYPE 2
Parent terms: is a immunodeficiency-centromeric instability-facial anomalies syndrome
